Organism: Homo sapiens
Source: Comparative Toxicogenomics Database

Marker or mechanism genes (11):
- BRAF (B-Raf proto-oncogene, serine/threonine kinase): PMID 17703371
- EPHA2 (EPH receptor A2): PMID 22845314
- HRAS (HRas proto-oncogene, GTPase): PMID 17703371
- KRAS (KRas proto-oncogene, GTPase): PMID 17468812, 17603482, 17603483, 17703371
- MAP2K1 (mitogen-activated protein kinase kinase 1): PMID 17703371
- MAP2K2 (mitogen-activated protein kinase kinase 2): PMID 17703371
- NRAS (NRAS proto-oncogene, GTPase): PMID 19966803
- PTPN11 (protein tyrosine phosphatase non-receptor type 11): PMID 15273746, 17603482, 17603483, 17703371
- RAF1 (Raf-1 proto-oncogene, serine/threonine kinase): PMID 17603482, 17603483
- SHOC2 (SHOC2 leucine rich repeat scaffold protein): PMID 19684605
- SOS1 (SOS Ras/Rac guanine nucleotide exchange factor 1): PMID 17603482, 17603483

Disease: Noonan Syndrome
Identifier: MESH:D009634
